ZNF281 (human)
Homo sapiens, Enrichr library TRANSFAC and JASPAR PWMs

Set type: genes with a predicted binding motif of a transcription factor near the promoter
Resource: http://jaspar.genereg.net/html/DOWNLOAD/

Genes (986):
WNK3, GPC1, THBS4, EFNA1, PLEKHO2, ORC4, EEFSEC, L2HGDH, FRAT2, C11orf68, NUDT11, WIZ, DPP9, TRABD2A, SFMBT1, BICDL1, PNMT, UBE2Q2, HOXC13, SNPH, FLT3LG, HHIPL1, BSG, NRXN2, DNPEP,
GRB2, PACS2, COL7A1, RANBP1, MEX3B, ERMAP, DAZL, KCTD17, WDR45B, RNF24, TOX, LMBR1, PHLPP1, CDC42EP1, PLEKHB1, GRID1, TMEM253, BCL9L, BAG3, PLAAT1, CAMK2G, FKBP14, CDH11, HYAL2, NBR1,
TRIM2, TPPP3, HS6ST1, ZNF44, NEO1, MMD, SCYL1, PAOX, LIMS1, OLFM2, ARHGAP18, RAB40B, AVL9, CXCR4, BCOR, WIPI1, MAGEE1, REC8, LPIN1, CD300LB, FYN, PHC1, TCF3, SEH1L, RGS3,
TRAK1, ETFB, KASH5, TM6SF2, PIM1, SH3BP4, GCNA, CEBPB, PUSL1, ZNF398, UBA3, FAM86B1, UPF2, TCP1, GDPGP1, ENOPH1, NT5C3B, GATA2, PTCH1, KCNJ5-AS1, EDEM1, MARCKSL1, GABARAPL1, DPP10, TRIM6,
CCM2, HKDC1, NFATC1, GOLGA6B, ABCD1, SHANK1, APBB2, CCDC112, DENND5B, CRHR2, KLHL26, FTSJ1, GPAT4, MAD2L1BP, CLN8, UBXN11, HRK, NDEL1, DRAP1, MAPK10, HNRNPUL1, PITPNM3, SCN5A, ECE2, EYA4,
PALS2, BCAR1, ABCC1, IGSF8, NEFM, NFYB, MBOAT2, KLHL40, ELOVL1, ARCN1, DCHS1, VAV2, PLA2G12A, FBXL4, SETD5, GP1BB, SRCIN1, STAB1, ACHE, CTNS, RORA, NR4A1, CORO1C, ERGIC1, KRT80,
MICU3, MMGT1, RANGRF, CNN2, PLXDC1, OVOL1, KRABD3, CCDC3, CEP63, GYG2, RHOD, METRNL, ST3GAL2, NOVA2, DNAJB11, THAP3, UBE2D3, NCALD, CHM, FLNC, SSTR5, TGIF2-RAB5IF, ABITRAM, TTC7B, ANAPC4,
TGIF1, GJA4, EOLA1, FTHL17, PTGIS, CBFA2T2, CST7, GPR3, CAPN1, MEIOB, NRG3, RBBP4, IFT43, PPDPF, SERPINA1, TRIB2, UNC80, CFAP46, ALKBH4, STON1, DLC1, DUSP7, FPGS, ITPK1, STUM,
UBE2A, COQ10A, NDRG2, ECEL1, BNC1, NQO2, DGKD, GNAS, ARID3A, SUSD2, DNAJC16, WNT7A, ACLY, TRIP10, SAMD12, GDF11, POFUT2, EML3, SOX11, SPRYD7, APRT, TLE5, SCMH1, MGAT3, MARCHF6,
PRAC1, CEBPD, HIVEP1, HNRNPF, DUSP8, HOMER3, KDR, CREB3L1, WRAP73, SOX12, ATP8A1, LRRC24, RGS19, TTLL12, USP53, DMRTB1, GALNTL6, ACVR2B, KLHL10, DDHD1, CHTF18, MBD6, CACNB1, BBIP1, RAB3IL1,
PRKG1, TRAPPC2L, HMGA1, HEATR3, CAPN5, PRMT2IP, TSPAN6, DYRK1A, LPP, PLEKHH3, ZMIZ1, CYRIA, DDR1, EFHC2, HNRNPA2B1, STXBP4, TMEM119, NACA, ADCYAP1R1, CCDC28B, KLF8, ADGRA3, LRRC26, TIGD2, KRAS,
CSAD, TBCD, SRR, SLC44A2, ARHGAP23, WNT9A, STAT4, ILRUN, VWA2, CACNG8, PCSK1N, PHF13, RARG, SH2D3C, RNF138, GFPT2, HNRNPDL, FKBPL, LIMK1, BRSK2, SEPTIN9, COL1A2, JAKMIP1, BIRC5, SLC29A4,
JMJD6, AMIGO1, RAPGEF3, ST8SIA5, NFIC, ZFP30, ST3GAL4, KANSL1, PEX11B, FAM78A, BARD1, IL10RB, RREB1, DBNDD2, ANKRD30A, S100A10, PARD6G, PDIA6, KLF10, TNFRSF1A, KDM1A, SPCS3, TBL1XR1, AP5B1, PRICKLE1,
LRRC8E, RALGPS1, TWIST1, EML4, SNCAIP, B4GALT1, ZFP28, WFIKKN1, EXOC7, ROBO2, GPR37, TBL1X, ZNF467, MYLK, CCDC102A, C17orf107, CST3, MXI1, BEND3, MPP1, BHLHA15, NKX2-8, NETO1, RASSF4, PDE4C,
TRIM28, E2F8, BCL6, VEGFB, ABTB1, HSPB6, PRXL2C, NECAB3, BCL11B, ODC1, TPM2, VCL, DCUN1D1, PLXND1, POLR2G, ACAP3, KCNQ4, INSC, TMEM200B, PHF10, ST18, CSRNP2, NBPF15, ICE1, GMDS,
WNT9B, PLA2R1, KCNJ11, TSEN54, TNRC6A, NACC2, PIGV, SEMA7A, OPTN, KIDINS220, DSTN, GPR161, SLC13A3, PHTF2, SULT4A1, TCAIM, B3GAT1, VAX1, LRRC3, RPRD1A, NALF2, POLD4, VPS26B, ESPN, SIN3B,
MTPAP, MARVELD1, GLRA1, PLXNB2, ELP1, TRIM8, SOD2, GRM2, SOS1, INPP5A, FAAH, ATP5PF, SRPK2, PRDM16, FOXF2, CENPV, BCAP31, NECTIN2, S100A11, PHC2, SEPTIN6, RORB, DPYD, IRS2, NEUROD1,
SNTB2, RAB42, RCOR3, HCN2, CALN1, OLA1, EEF1A1, H6PD, SYN2, TRABD, PARP8, CFAP206, PRKACA, IFT25, INHBB, TRIM62, SLC22A4, TYMP, ATXN1, IL12RB2, HSPA1A, SPPL3, BBC3, TGIF2, BCL11A,
PPT2, PRRT1, BGN, CFAP45, PCNA, NDUFV2, TMSB10, ZNF276, HEY1, FNBP1, TMEM121B, HSD11B2, ISYNA1, ZNF570, BRI3, INPPL1, SLC25A22, RAD21L1, SLC2A11, SSH1, HELZ2, AGO2, TRIO, UNC13D, NKAIN2,
ATXN3, CBX4, WRNIP1, CACNA1H, SPACDR, IL4I1, PDP1, FHOD3, POLR2J3, SELENOF, ERCC2, KCNQ1, LSM5, KAZN, HSPB2, ALDH3B1, ONECUT2, CLMN, RTL6, NUP62, MFN1, CMIP, MBOAT1, SPATA2L, MARCHF9,
EPB41, PDE9A, USP9X, ZNHIT1, PLEKHA6, ZNF367, PPP1R13B, ANKS3, CLDN11, TUBA4A, TIGD3, TCF7L1, ABR, C8orf82, MADCAM1, METTL23, HYAL1, OR2S2, FZD10, PRR5, GALNT9, TBKBP1, GATA3, MBD5, FZD7,
CRABP2, SIN3A, MNS1, SCN4B, LAMC1, POLR2J, RRAS2, SNAI1, HABP2, GPR173, GSDMD, MAZ, PICALM, HMGCL, NSD1, USP3, RABEPK, CACNA1D, NIPA1, CDH16, CHD6, RPL12, ACOX1, ADRA1B, GOLGA6C,
HOXC9, ZBTB7A, AGRN, HOXA7, PXMP2, RABEP1, CCK, PAK5, STAC2, INHA, FGF13, SCUBE3, GLUL, DDAH1, ADAM8, SLC4A1, GNG13, GPR108, SMAD5, ICOSLG, TXN2, RAD54L, SPSB1, PPP2R2A, BDNF,
CTAG1A, CCRL2, ANO10, TMSB15A, CDS2, TNFAIP3, SH3BP2, DTNB, HS2ST1, RAB11FIP4, RDX, NLGN2, PLEC, NINL, DPY19L4, HOXB4, RHOG, MAG, TSPAN2, VCY, MESD, GXYLT1, DLGAP4, ISG20, DNAAF9,
FBXO3, ANAPC11, YWHAZ, GOLGA2, TOP1MT, ACAP1, PRRX2, SKIDA1, SYNCRIP, NGLY1, RIMS2, CDYL, PITRM1, CORO1B, MPHOSPH6, ACER2, GNPNAT1, XRCC2, PBX3, PCBP1, SUPT3H, GATA4, NCDN, PODXL, VPS9D1,
ZMYND8, CYTH1, PPP2R5C, WNT7B, LYNX1, GLI1, CMTM4, NOL4L, IFNLR1, FBLN5, GLI4, ZNF274, GABRB3, CNOT4, STX2, MRPL18, MARCHF10, GLB1L2, ITPA, CDON, ACIN1, PHOX2A, F8A1, CFAP91, SALL1,
PRR18, PPP3R1, SUSD3, SPINK2, OST4, NR2F6, EOLA2, MAP3K21, GNG4, CNOT11, ST6GALNAC6, DOT1L, CIART, FBXL20, PCBP4, ERBIN, CTBP2, POLR2J2, GPT, MYBPC2, ZMYND19, CTBS, LDOC1, RTN2, UBE2E2,
GOLGA6A, TSHZ3, SYT5, TMEM59L, CTAG1B, ITPRIPL2, STRN4, POLR2F, ANKRD28, RNF38, ROR1, TFAM, ZNF569, CITED1, RPUSD1, KDM5B, PHF7, GATA6, GLS, CEP112, EPHB4, DALRD3, COL6A1, LOC100127983, CACNA1E,
KCNK5, BMPR1A, HUWE1, FOXJ2, PKDCC, HYAL3, CNTNAP3, ANP32A, TAB2, TSPAN14, BNIP3, ANK1, DECR2, WFS1, TRPV2, KLK6, GRIN2B, LMF2, SH2B3, KLHL25, CASP9, NSG1, PHLDA2, EEF1A2, UBQLN2,
PDZD4, B3GNT2, ABHD17C, TRIM6-TRIM34, PON1, CCDC85C, CBFB, ARHGAP8, SETD2, KMT2C, GM2A, GSE1, ING2, PLEKHF1, ANKRD35, MAX, KIAA0930, PROSER3, PTGES2, ARID3B, ZBTB12, PPP1R14A, FAH, USF3, CDC42BPB,
PPP1R14B, TMEM60, FHIP1A, ARRDC1-AS1, CRYAB, CXorf49, ASMTL, HSPB7, FAM89B, ARFGAP2, TMEM121, CCDC42, CXXC5, LRRC38, H3-3A, TRNP1, VCY1B, TARS3, DLL4, SMG6, CREBBP, HDHD3, ATN1, CITED4, INIP,
CCZ1, PPP1R1B, COA7, LRRC4B, ZNF200, HMG20B, GCLM, TSPAN9, SEMA5A, KIAA0319L, GCNT3, CTAG2, CXorf49B, MECR, CDKN1C, CHST15, GGT1, URGCP, NGFR, SQSTM1, SPTBN1, SAMD5, EMX1, SYNPR, THAP6,
MYO1E, SLC60A1, CALM1, COL9A2, YARS1, PDGFC, SH3KBP1, MVB12B, GRTP1, LRRC20, ULK1, OBSL1, MEGF6, HDGF, ANKRD10, PLEKHA8, STK32C, ARHGAP6, SHD, KCMF1, TRAPPC10, ZKSCAN2, FAM20A, CHCT1, MAPKAPK2,
THBS2, DNASE1L2, LRRFIP2, SUDS3, KAT8, RUNDC3A, ANKRD33B, LNX2, HSPA12B, LOC645277, TUBB2B, NLGN4X, KCNQ2, DSCAML1, GAREM2, CPNE6, SLC66A3, BBLN, NXF1, FGF3, KLF11, SHC1, CKB, CLTCL1, SEPHS1,
ACTG1, TIAM2, IQSEC2, DDIT4L, PBXIP1, SELENON, C14orf93, TMPRSS2, PTK6, POLR1D, GINM1, SAMD4B, OXGR1, LHFPL5, PLPP2, FIGLA, C8orf58, ZKSCAN8P1, ITGA6, CD2AP, TP73, ENPP1, LOXL3, URGCP-MRPS24, FITM1,
ZNF160, TMEM54, SPAG7, LY6H, FAM53C, TRPS1, AUTS2, OPCML, ARHGAP22, SREK1, CADM1, GABRA1, NUMBL, NAA80, HTT, FAIM2, TAMALIN, STAU2, NCAPH2, SCML1, CTSH, EPS15L1, ECHDC3, CIC, FBXL19,
UBE2E3, SORBS3, MYBL2, PPP1R15B, NKX6-1, NMT2, GAST, PPP1R26, LAMA5, RORC, WDR46, BIK, MDFIC, AFDN, STC1, FICD, FGF8, VDR, RFPL2, FAM81A, LRRC52, CRMP1, VPS37A, STK3, ESYT3,
HES3, LRRFIP1, GOLT1A, PDGFA, NRDE2, WDR47, KIAA0232, ALOX15B, SIX5, PEA15, ZXDC, EZH2, CCN1, OPN3, MAOA, LAMTOR3, GOLGA6D, UFSP1, B4GALNT4, TMEM87B, ALKAL2, TSLIG1, VENTX, LRSAM1, POLE,
H2AZ1, RHOF, PIERCE2, BAP1, IQCB1, LOC147670, CD276, NDUFAF3, LPAR1, CA4, ATP1B3, KCNC4, EP300, ZCCHC24, SMC5, SLC16A3, PRKCB, KCNH2, MEX3C, MYB, B4GALT2, CMTM3, PYGB, SRA1, SLC29A1,
ZNF516, KLF12, BPNT2, RAB39A, MAN1A2, DUSP16, KCNIP4, C11orf86, ADM, ZFHX3, ARHGAP19
